# ZNF250 (zinc finger protein 250)

Organism: Homo sapiens
Source: ChEA3 tissue library, skin
Content: genes co-expressed with the factor in samples of this tissue

Co-expressed genes (300):
PKD1L2, AP4S1, CTD-2554C21.2, GALR1, RP11-286N22.8, SERPINA10, ZNF555, OLA1P3, PDE6A, TOGARAM2, MCF2L2, EYS, ZNF844, SLC27A5, ZNF665, SCN3B, SPATA6L, ZNF382, POLR1HASP, SLC60A2, PSMG4, FCAR, COL28A1, ZNF431, LHFPL5,
ZNF557, A1BG, FRRS1L, SSTR2, USP8, FAM227A, RP5-1000K24.2, RP11-307A17.2, SSBP2, IYD, CCDC30, RP11-153M7.3, C5AR2, ZNF774, INPP5B, ZNF442, AGO3, N4BP2L2, HINFP, CTCFL, TAF8, SMAD2, CFAP92, NIBAN3, CA5A,
KIR3DX1, SCAND2P, ZNF713, GYG2P1, ZNF814, TRIM73, WHAMMP3, RPS6KA5, ZNF506, ZBTB8B, DMAC2L, MBD5, SAG, ACBD7, ZNF8, SLC11A1, ZNF383, ZBTB25, RP11-272L13.4, NPFFR1, KCNB1, PCDHA4, DRC8, CDKL5, ZNF891,
LRRC57, C4BPB, LINC02210, RP11-169L17.3, CNKSR3, TCAF2, SLC35E3, HCAR1, CRYBB2P1, C12orf76, NCMAP, SLC25A45, SLC14A2, ZNF726, RP11-455G16.1, LILRA2, MRPS31P5, L2HGDH, FBXL20, KLRD1, CENPC, TMC2, RP11-153I24.5, MORN3, ACOT11,
CCDC90B, ZNF793, C2orf92, LINC02898, PPP5D1P, NPAP1, ZNF543, ZNF785, RDH16, PTCHD1, ZNF26, AGBL4, MPV17L, ZNF674, ACSM2A, FFAR4, KLB, ZC3H10, TSLIG3C, EFCAB3, GLIPR1L2, KIF6, ZNF556, F2RL3, RP3-449O17.1,
TCF23, ZNF169, TMEM116, POU5F2, FAM221A, RP11-33B1.1, YWHAQP5, SLC1A6, SCART1, EFCAB12, TMEM236, CYP3A5, C3orf62, EML6, HELB, KCNA7, THAP6, RP11-646I6.3, LRTOMT, CREBRF, ZNF587, XKR9, ZNF554, SIGLEC8, WHAMM,
NLRP12, MYCBPAP, ZNF471, AC156455.2, NMNAT1, TMEM213, C2orf81, LY9, OPHN1, HAMP, RPAIN, MYT1L, MDM4, SLC52A1, OPRM1, RNF125, LRCH3, SPIB, SLC28A2, ZFP14, MPLKIP, DELEC1, TPTE2P2, MAPT, ARHGAP28,
TTC16, PLEKHD1, ACSM2B, BCL2L15, CATSPERG, RHEX, RP11-484L7.2, ADRA1A, MEFV, FAM47E, EFHC1, NUGGC, BBIP1, ZNF765, UNC13C, CRX, PARP15, FBXO24, GTF2IP7, SLC24A2, SVOP, AFG2A, UPB1, CLN5, MED28,
SFXN2, ZNF345, CLNK, CYP20A1, CATSPERB, TRAPPC2, ABRAXAS1, RP11-402K9.1, KLRK1, PIGP, OR51E2, SLC47A1, SLC26A8, TEX9, TFPI, AC073065.3, ZNF660, ASB3, CDC20B, YAF2, ADGRD2, RGPD5, SHISAL2A, ASB18, KANSL1,
DGKB, ZNF430, PDCD6IPP2, EFCAB6, ABCA1, ONECUT3, ANKRD36B, C4orf36, FMO5, KCNK3, INO80C, ABHD1, KCTD19, ATP10B, MRPS17P1, CHRNA7, GSG1, CFAP97D1, AGXT, ZNF280D, NWD1, AC008072.1, PATE4, FGF13, GOSR1,
ALG11, ZNF595, ZNF835, LA16C-431H6.6, LASP1NB, ATP1A4, ZNF37BP, MOBP, BMS1P1, SH2D6, ARL17B, PMCHL1, ZNF490, ARL11, LRRC74B, RP1-292L20.2, RP11-120I21.3, AC063976.7, PTGR2, VPS13B, SHE, KANSL1L, BAZ2B, SLC2A5, ZNF789,
ZNF154, GRM6, WDR31, MAPKAPK5, PSPN, TVP23C, SCN11A, STRC, CTRC, PYHIN1, CFAP69, SLC5A12, HLA-L, ORC4, GTF2IRD2, MIDEAS, EXOSC6, LRRC25, SHPRH, P2RX5-TAX1BP3, ASPA, MTFMT, EPC1, RP11-586D19.1, CACNG8
